# hydroxymethylglutaryl-CoA synthase activity

Organism: Sus scrofa
Source: Gene Ontology annotations
Aspect: molecular function
Evidence codes: IBA biological aspect of ancestor; IEA electronic annotation; ISS sequence or structural similarity

Catalysis of the reaction: acetoacetyl-CoA + acetyl-CoA + H2O = (S)-3-hydroxy-3-methylglutaryl-CoA + CoA + H+.

Genes annotated directly (3):
- LOC110260333 (hydroxymethylglutaryl-CoA synthase, mitochondrial-like): enables, IEA; IBA
- HMGCS2 (3-hydroxy-3-methylglutaryl-CoA synthase 2): enables, IEA; ISS; IBA
- HMGCS1 (3-hydroxy-3-methylglutaryl-CoA synthase 1): enables, IEA; IBA

Identifier: GO:0004421
Parent terms: is a acyltransferase activity, acyl groups converted into alkyl on transfer
